# glutaryl-CoA degradation

Organism: Homo sapiens
Source: Biocyc, Enrichment Map gene sets

Genes (4):
ECHS1 GCDH ACAT1 ACAT2

Identifier: PWY-5177
